# PMC3023986__F2

Organism: Homo sapiens
Source: Harmonizome dataset PFOCR Pathway Figure Associations 2023
Set type: pathway

Wnt Signaling as a Therapeutic Target for Bone Diseases (Pathway Figure Optical Character Recognition, )

Genes (10):
APC, DKK1, LEF1, LRP5, LRP6, ROR2, RYK, SFRP1, SRC, TEF

Study: PMC3023986
Link: https://pfocr.wikipathways.org/figures/PMC3023986__F2.html
